Organism: Caenorhabditis elegans
Source: WormBase anatomy annotations

Genes expressed here (7):
- F17E9.3 (TransThyretin-Related family domain): WBPaper00055648
- itr-1 (Inositol 1,4,5-trisphosphate receptor itr-1): WBPaper00026608
- R03H10.4 (Ig-like domain-containing protein): partial, WBPaper00026629
- try-5 (Trypsin-like protease try-5): WBPaper00040451
- ins-31 (INSulin related): WBPaper00050231
- ddo-3 (D-aspartate oxidase 3): WBPaper00040844; WBPaper00055548
- K09C8.2 (uncharacterized protein): WBPaper00026629; WBPaper00026839

Structure: seminal vesicle
part of male gonad that holds mature sperm, made of a total of 12 nuclei.
Identifier: WBbt:0006870
Parent terms: is a Tissue; part of male gonad
